Organism: Rattus norvegicus
Source: Gene Ontology annotations
Aspect: biological process
Evidence codes: IEA electronic annotation; ISO sequence orthology

Genes annotated directly (1):
- Irx3 (iroquois homeobox 3): involved in, IEA; ISO

Further genes annotated to more specific terms (3):
Nkx2-5 Tbx3 Tbx5

GO term: His-Purkinje system cell differentiation
The process in which a relatively unspecialized cell acquires the specialized structural and/or functional features of a cell of the His-Purkinje system. These cells form the fibers regulate cardiac muscle contraction in the ventricles.
Identifier: GO:0060932
Parent terms: is a cardiac muscle cell differentiation; part of His-Purkinje system development
Child terms with annotated genes: atrioventricular bundle cell differentiation (3); Purkinje myocyte differentiation (1)
